# IRE1-mediated unfolded protein response

Organism: Xenopus laevis
Source: Gene Ontology annotations
Aspect: biological process
Evidence codes: IEA electronic annotation

The series of molecular signals mediated by the endoplasmic reticulum stress sensor IRE1 (Inositol-requiring transmembrane kinase/endonuclease). Begins with activation of IRE1 in response to endoplasmic reticulum (ER) stress, and ends with regulation of a downstream cellular process, e.g. transcription. One target of activated IRE1 is the transcription factor HAC1 in yeast, or XBP1 in mammals; IRE1 cleaves an intron of a mRNA coding for HAC1/XBP1 to generate an activated HAC1/XBP1 transcription factor, which controls the up regulation of UPR-related genes. At least in mammals, IRE1 can also signal through additional intracellular pathways including JNK and NF-kappaB.

Genes annotated directly: acts upstream of or within, IEA (4):
- ern1.L (endoplasmic reticulum to nucleus signaling 1 L homeolog)
- ern1.S (endoplasmic reticulum to nucleus signaling 1 S homeolog)
- ern2.L (endoplasmic reticulum to nucleus signaling 2 L homeolog)
- ern2.S (endoplasmic reticulum to nucleus signaling 2 S homeolog)

Identifier: GO:0036498
Synonyms: endoplasmic reticulum unfolded protein response; IRE1 signaling; IRE1 branch of UPR; UPR signaling by IRE1 stress sensor
Parent terms: is a endoplasmic reticulum unfolded protein response
